protein kinase C binding
Saccharomyces cerevisiae S288C, Gene Ontology annotations

Binding to protein kinase C.

Identifier: GO:0005080
Synonyms: PKC alpha binding; PKC binding; PKC delta binding; PKC eta binding
Parent terms: is a protein kinase binding
Aspect: molecular function
Evidence codes: IBA biological aspect of ancestor

Genes annotated directly (1):
- ASC1 (40S ribosomal protein RACK1 ASC1): enables, IBA
